GO term: negative regulation of smoothened signaling pathway
Species: Mus musculus
Database: Gene Ontology annotations
Description: Any process that stops, prevents, or reduces the frequency, rate or extent of smoothened signaling.
Identifier: GO:0045879
Synonyms: down regulation of smoothened signaling pathway; down-regulation of smoothened signaling pathway; downregulation of smoothened signaling pathway; negative regulation of hedgehog signaling pathway; negative regulation of hh signaling pathway; negative regulation of smoothened signalling pathway
Parent terms: is a regulation of smoothened signaling pathway; is a negative regulation of signal transduction
Regulates: negatively regulates smoothened signaling pathway
Child terms with annotated genes: negative regulation of smoothened signaling pathway involved in dorsal/ventral neural tube patterning (1)
Aspect: biological process
Evidence codes: IBA biological aspect of ancestor; IDA direct assay; IEA electronic annotation; IGI genetic interaction; IMP mutant phenotype; ISO sequence orthology; ISS sequence or structural similarity; NAS non-traceable author statement

Genes annotated directly (40):
- Btrc (beta-transducin repeat containing protein): involved in, IDA PMID:16611981; IEA; ISO
- Cd3e (CD3 antigen, epsilon polypeptide): acts upstream of or within, IDA (negatively regulates smoothened signaling pathway) PMID:10981962
- Cdk20 (cyclin dependent kinase 20): acts upstream of or within, IGI with Smo (part of dorsal/ventral neural tube patterning; occurs in neural tube) PMID:28817564; IGI with Rab23 (part of dorsal/ventral neural tube patterning; occurs in neural tube) PMID:28817564
- Fgfr3 (fibroblast growth factor receptor 3): acts upstream of or within, IMP PMID:9811582
- Gas1 (growth arrest specific 1): acts upstream of or within, IDA PMID:11572986
- Gli2 (GLI-Kruppel family member GLI2): acts upstream of or within, IGI with Ift122 (occurs in optic vesicle; occurs in eye epithelium) PMID:28778798
- Gli3 (GLI-Kruppel family member GLI3): involved in, IMP PMID:19667090; ISO
- Glis2 (GLIS family zinc finger 2): involved in, IMP PMID:21816948
- Gpc3 (glypican 3): acts upstream of or within, IMP PMID:18477453; IGI with Ihh PMID:19590577
- Gpr161 (G protein-coupled receptor 161): involved in, IDA PMID:27357676; IMP PMID:29222391; IMP PMID:29386106; IMP PMID:30914320; 4 more
- Gpr37l1 (G protein-coupled receptor 37-like 1): acts upstream of or within, IMP (negatively regulates smoothened signaling pathway) PMID:24062445
- Gsk3b (glycogen synthase kinase 3 beta): involved in, IDA PMID:16611981; IDA PMID:19622347; IEA; ISO
- Hhip (Hedgehog-interacting protein): acts upstream of or within, IDA PMID:10050855; IMP PMID:12569124 | involved in, IDA PMID:15294024
- Ift122 (intraflagellar transport 122): acts upstream of or within, IGI with Gli2 (occurs in optic vesicle; occurs in eye epithelium) PMID:28778798 | involved in, IMP PMID:21209331; IMP (part of spinal cord dorsal/ventral patterning) PMID:21209331
- Ift54 (intraflagellar transport 54): acts upstream of or within, IMP (part of dorsal/ventral neural tube patterning; occurs in embryo) PMID:21945076
- Kctd1 (potassium channel tetramerisation domain containing 1): involved in, ISS; ISO
- Kctd11 (potassium channel tetramerisation domain containing 11): acts upstream of or within, IDA (negatively regulates smoothened signaling pathway) PMID:16148242
- Kctd21 (potassium channel tetramerisation domain containing 21): involved in, ISO
- Kif7 (kinesin family member 7): involved in, IMP PMID:19549984; IMP PMID:19592253; IMP PMID:19666503
- Megf8 (multiple EGF-like-domains 8): involved in, IMP PMID:29290584
- Mgrn1 (mahogunin, ring finger 1): involved in, IMP PMID:29290584
- Mosmo (modulator of smoothened): involved in, IMP PMID:29290584; IBA
- Prkaca (protein kinase, cAMP dependent, catalytic, alpha): acts upstream of or within, IGI with Prkar2b (part of dorsal/ventral neural tube patterning; occurs in neural tube floor plate) PMID:22007132 | involved in, IDA PMID:16611981; IEA; ISO
- Prkacb (protein kinase, cAMP dependent, catalytic, beta): acts upstream of or within, IGI with Prkaca (part of dorsal/ventral neural tube patterning; occurs in neural tube floor plate) PMID:22007132 | involved in, IEA
- Prkcd (protein kinase C, delta): involved in, IDA PMID:19015273; IEA; ISO
- Ptch1 (patched 1): acts upstream of or within, IDA (occurs in lung) PMID:11493558; IMP PMID:11784021; IGI with C2cd3 PMID:19004860; IMP (occurs in neural tube) PMID:19684112; 2 more | involved in, NAS PMID:11517919; IDA PMID:12192414; IDA PMID:17641202; IGI with Shh PMID:21931618; 10 more
- Ptch2 (patched 2): involved in, IDA PMID:25085974; IDA PMID:27552050; IBA; IEA
- Rab23 (RAB23, member RAS oncogene family): involved in, ISO
- Rb1 (RB transcriptional corepressor 1): acts upstream of or within, IMP (negatively regulates smoothened signaling pathway) PMID:17257418
- Rfx4 (regulatory factor X, 4 (influences HLA class II expression)): acts upstream of or within, IMP (part of spinal cord dorsal/ventral patterning; occurs in future spinal cord) PMID:19887680; IMP (part of spinal cord dorsal/ventral patterning; occurs in telencephalon) PMID:19887680
- Runx2 (runt related transcription factor 2): acts upstream of or within, IMP (negatively regulates smoothened signaling pathway) PMID:15668330
- Sall1 (spalt like transcription factor 1): acts upstream of or within, IGI with Sall3 (negatively regulates smoothened signaling pathway) PMID:19168674 | involved in, IEA
- Sall3 (spalt like transcription factor 3): acts upstream of or within, IGI with Sall1 (negatively regulates smoothened signaling pathway) PMID:19168674 | involved in, IEA
- Serpine2 (serine (or cysteine) peptidase inhibitor, clade E, member 2): acts upstream of or within, IGI with Shh PMID:17409116
- Sufu (SUFU negative regulator of hedgehog signaling): acts upstream of or within, IMP (negatively regulates smoothened signaling pathway) PMID:16459298; IMP (occurs in fibroblast) PMID:18488998; IMP (part of dorsal/ventral neural tube patterning; occurs in neural tube) PMID:19684112; IDA PMID:10531011 | involved in, IDA PMID:19622347; IDA PMID:20956384; IMP PMID:27234298; IBA; 2 more
- Tmed2 (transmembrane p24 trafficking protein 2): acts upstream of or within, IMP PMID:35353806; IMP (part of dorsal/ventral neural tube patterning) PMID:35353806
- Tulp3 (TUB like protein 3): acts upstream of or within, IMP (negatively regulates smoothened signaling pathway) PMID:19223390; IMP (part of spinal cord dorsal/ventral patterning) PMID:19286674; IMP (occurs in forelimb bud) PMID:19334287; IMP (occurs in head) PMID:19334287; 1 more | involved in, IDA PMID:34346313; IEA; ISO
- Ubr5 (ubiquitin protein ligase E3 component n-recognin 5): involved in, IMP PMID:27299863; IMP PMID:33819267
- Ulk3 (unc-51-like kinase 3): involved in, ISO
- Wnt7b (WNT family member 7B): acts upstream of or within, IMP PMID:10781055

Genes annotated directly: involved in, IEA; ISO (5):
Ncoa2 Kctd6 Vcp Herc4 Rack1
